Organism: Mus musculus
Source: miEAA, GO Annotations indirect mature

microRNAs (126):
- mmu-let-7b-5p
- mmu-let-7e-5p
- mmu-let-7i-5p
- mmu-miR-106a-5p
- mmu-miR-106b-5p
- mmu-miR-10a-5p
- mmu-miR-10b-5p
- mmu-miR-1187
- mmu-miR-1192
- mmu-miR-1195
- mmu-miR-1198-5p
- mmu-miR-1199-5p
- mmu-miR-122-5p
- mmu-miR-124-3p
- mmu-miR-125a-5p
- mmu-miR-125b-2-3p
- mmu-miR-125b-5p
- mmu-miR-129-1-3p
- mmu-miR-129-2-3p
- mmu-miR-129-5p
- mmu-miR-134-5p
- mmu-miR-142a-3p
- mmu-miR-146a-5p
- mmu-miR-149-5p
- mmu-miR-150-5p
- mmu-miR-155-5p
- mmu-miR-17-5p
- mmu-miR-181a-5p
- mmu-miR-181b-5p
- mmu-miR-182-5p
- mmu-miR-1894-3p
- mmu-miR-1896
- mmu-miR-1943-5p
- mmu-miR-1970
- mmu-miR-1971
- mmu-miR-1981-5p
- mmu-miR-19a-3p
- mmu-miR-1b-5p
- mmu-miR-203-3p
- mmu-miR-205-5p
- mmu-miR-20a-5p
- mmu-miR-212-3p
- mmu-miR-216a-5p
- mmu-miR-216b-5p
- mmu-miR-223-3p
- mmu-miR-224-5p
- mmu-miR-26a-5p
- mmu-miR-27a-3p
- mmu-miR-290a-5p
- mmu-miR-291b-3p
- mmu-miR-292a-5p
- mmu-miR-296-3p
- mmu-miR-298-5p
- mmu-miR-3058-5p
- mmu-miR-3064-5p
- mmu-miR-3065-5p
- mmu-miR-3075-5p
- mmu-miR-3079-5p
- mmu-miR-3082-5p
- mmu-miR-3085-3p
- mmu-miR-3089-5p
- mmu-miR-3097-5p
- mmu-miR-30a-5p
- mmu-miR-30b-5p
- mmu-miR-30c-5p
- mmu-miR-30d-5p
- mmu-miR-30e-5p
- mmu-miR-31-5p
- mmu-miR-3110-5p
- mmu-miR-320-3p
- mmu-miR-324-3p
- mmu-miR-329-3p
- mmu-miR-339-5p
- mmu-miR-342-3p
- mmu-miR-3470b
- mmu-miR-34b-5p
- mmu-miR-351-5p
- mmu-miR-3572-3p
- mmu-miR-362-3p
- mmu-miR-362-5p
- mmu-miR-376b-3p
- mmu-miR-381-3p
- mmu-miR-384-5p
- mmu-miR-410-5p
- mmu-miR-425-5p
- mmu-miR-433-3p
- mmu-miR-465a-5p
- mmu-miR-465b-5p
- mmu-miR-465c-5p
- mmu-miR-466a-5p
- mmu-miR-466b-3p
- mmu-miR-466c-3p
- mmu-miR-466d-5p
- mmu-miR-466e-5p
- mmu-miR-466f-3p
- mmu-miR-466h-3p
- mmu-miR-466i-3p
- mmu-miR-466i-5p
- mmu-miR-466k
- mmu-miR-466l-5p
- mmu-miR-466m-3p
- mmu-miR-466o-3p
- mmu-miR-466p-3p
- mmu-miR-466p-5p
- mmu-miR-466q
- mmu-miR-467f
- mmu-miR-489-3p
- mmu-miR-495-3p
- mmu-miR-511-3p
- mmu-miR-5113
- mmu-miR-5125
- mmu-miR-5127
- mmu-miR-5135
- mmu-miR-539-3p
- mmu-miR-546
- mmu-miR-590-3p
- mmu-miR-599
- mmu-miR-665-3p
- mmu-miR-706
- mmu-miR-709
- mmu-miR-875-3p
- mmu-miR-876-5p
- mmu-miR-877-5p
- mmu-miR-9-5p
- mmu-miR-93-5p
- mmu-miR-98-5p

microRNA set: positive regulation of interleukin-8 production (GO:0032757)
